ciliary plasm
Macaca mulatta, Gene Ontology annotations

All of the contents of a cilium, excluding the plasma membrane surrounding the cilium.

Identifier: GO:0097014
Synonyms: cilium plasm
Parent terms: is a cytoplasm; part of cilium
Child terms with annotated genes: axoneme (203)
Aspect: cellular component
Evidence codes: IBA biological aspect of ancestor

Genes annotated directly (1):
- DYNC2I2 (dynein 2 intermediate chain 2): is active in, IBA

Further genes annotated to more specific terms (202):
BBOF1, ARL13B, DYNLT2B, RPGRIP1L, GABARAP, CCDC181, RP1, DNAI4, DYNC2LI1, CFAP126, CYB5D1, TEKT3, CFAP91, LRRC23, ODAD4, SELENOI, RIBC1, TTLL8, CRYZ, CFAP20, DNAH3, EFCAB10, DNAH5, A0A1D5QA68, CCDC63,
TEKTIP1, KIFAP3, EFCAB5, AK8, TUBA4A, IFT140, CFAP300, NME8, CFAP65, WDPCP, ENKUR, DNAI7, EFCAB6, CCSAP, LRTOMT, CIMIP2A, SSNA1, CFAP90, EFHC2, CFAP276, WDR11, DNAH7, DRC3, DUSP3, CFAP45,
DRC9, ATG7, A0A1D5QH92, IFT172, LCA5, CCDC66, DRC10, MAK, SEPTIN9, SPACA9, CCDC39, WDR35, STK36, CFAP95, IFT80, GLI2, LOC114675467, CFAP52, DNAL4, DNAH10, MNS1, DYNC2H1, LCA5L, SPATA7, DRC5,
RPGRIP1, SPAG6, HYDIN, BBS7, PTTG1, DRC12, PRKAR1A, DYDC1, DNAH6, CFAP44, KIF9, EFHC1, RSPH1, SEPTIN7, TEKT5, TTC21B, SEPTIN2, SPMIP11, SPAG17, CFAP107, CAMSAP3, DNAJB13, RSPH6A, DNAAF1, RSPH4A,
PRKACA, DNAAF19, CFAP68, NPHP1, FBXL13, DYNC1I2, GLI3, CFAP161, TEKT2, CFAP221, IFT54, PRKAR2A, ENKD1, DNAI2, CFAP184, CFAP210, LOC696443, DUSP21, DNALI1, DNAI1, CFAP206, C1H1orf87, CIMIP2C, SPAG16, DNAH2,
SPATA4, CRYBG3, EFHB, CFAP61, SAXO1, CIMIP2B, RSPH9, SPMIP8, DNAI3, CFAP77, SPAG8, LOC100424218, TOGARAM1, SPMIP6, PIERCE1, PIERCE2, TUBB4A, GPBP1L1, IFT70A, DYDC2, ARL6, DNAH9, NME5, DNHD1, SPEF1,
INPP5E, CFAP263, CEP162, DAW1, SPTBN5, DNAH1, ROPN1L, IFT57, SPMIP9, RPGR, LOC718515, NME7, BRWD1, CFAP36, ATG5, CFAP144, TSSK6, CENPF, AMBRA1, RIBC2, TEKT1, SPMIP10, DNAH8, DRC4, TTLL3,
ODAD3, CFAP57, CCDC146, TEKT4, IQUB, PIK3R4, SEPTIN4, NUBP2, F7FQT4, DRC2, RSPH14, NEK8, PACRG, AKAP14, CFAP43, CFAP70, DNAL1, RSPH3, ODAD2, GLI1, ATG16L1, CFAP119, DYNLT4, DRC7, MARK4,
HIGD1A, DCDC2
